PMC7940623-41467 2021 21725 MOESM11 ESM.xlsx-Extended Data Table 9 regulons-NR4A1 Extended NR4A1
Homo sapiens, Enrichr library Rummagene transcription factors

Study: PMC7940623
Set type: gene sets mined from supplementary tables of open-access papers
Resource: https://rummagene.com/

Genes (17):
GPR176, ZNF777, PMEPA1, PRSS35, MXRA8, EPAS1, VWA1, SOX10, FBLN2, BGN, PDLIM4, RHBDF1, NR4A1, PDE4B, ATP1A2, FXYD1, FMO1
